# Ureteral Obstruction

Organism: Homo sapiens
Source: Comparative Toxicogenomics Database

Marker or mechanism genes (25):
- ACTA2 (actin alpha 2, smooth muscle): PMID 28318631
- AGT (angiotensinogen): PMID 26207612
- CCL2 (C-C motif chemokine ligand 2): PMID 28318631
- CCL20 (C-C motif chemokine ligand 20): PMID 28318631
- CDH1 (cadherin 1): PMID 31697999
- CLTRN (collectrin, amino acid transport regulator): PMID 12887829
- COL3A1 (collagen type III alpha 1 chain): PMID 17164399
- EDN1 (endothelin 1): PMID 26207612
- FN1 (fibronectin 1): PMID 28318631
- HES1 (hes family bHLH transcription factor 1): PMID 28318631
- HEY1 (hes related family bHLH transcription factor with YRPW motif 1): PMID 28318631
- HEY2 (hes related family bHLH transcription factor with YRPW motif 2): PMID 28318631
- HIPK2 (homeodomain interacting protein kinase 2): PMID 28318631
- MMP7 (matrix metallopeptidase 7): PMID 28318631
- NOS2 (nitric oxide synthase 2): PMID 26207612
- NOS3 (nitric oxide synthase 3): PMID 26207612
- NPPA (natriuretic peptide A): PMID 26207612
- NPPB (natriuretic peptide B): PMID 26207612
- NPPC (natriuretic peptide C): PMID 26207612
- RELA (RELA proto-oncogene, NF-kB subunit): PMID 28318631
- SERPINE1 (serpin family E member 1): PMID 28318631
- SMAD3 (SMAD family member 3): PMID 28318631
- SNAI1 (snail family transcriptional repressor 1): PMID 28318631
- TGFB1 (transforming growth factor beta 1): PMID 17164399
- TGFB2 (transforming growth factor beta 2): PMID 17164399

Identifier: MESH:D014517
